Organism: Homo sapiens
Source: Harmonizome dataset COSMIC Cell Line Gene Mutation Profiles
Set type: cell line
Association: gene-cell line associations by mutation of gene in cell line
Measurement: gene mutation by data aggregation

Genes (529):
A1BG, ABCA12, ABCB10, ABHD13, ABLIM3, ACAN, ACP1, ACSM1, ACSS2, ACTB, ADAMTS13, ADAMTS18, ADAMTS3, ADAMTS6, ADARB1, ADM, AHNAK2, ALDH16A1, ALDH8A1, ALOX5AP, AMER1, AMN, ANKEF1, ANO2, ANXA11,
AOX1, APBA3, APC, APC2, ARFGEF3, ARHGAP10, ARHGAP11A, ARHGAP23, ARHGAP27, ARHGAP45, ARHGEF35, ASL, ASPM, ASXL1, ATAD3C, ATG12, ATL2, ATM, ATP2B4, ATP6V0A2, ATP6V1H, ATP8B2, ATP8B4, ATXN7L1, B4GALNT3,
BAIAP3, BAMBI, BDNF, BIRC3, BNC1, BNC2, BSG, BSPRY, C1QTNF8, C4BPA, CABP5, CACNA1H, CACNA1S, CADM1, CAMTA1, CASP12, CCDC157, CCDC51, CCDC89, CCND1, CCNT1, CCP110, CD1E, CD74, CDAN1,
CDCA7, CDH11, CDH19, CELA3B, CENATAC, CENPF, CEP250, CFAP74, CFD, CGB1, CKLF, CLCA1, CLCN2, CLCN6, CLCNKB, CLPB, CNDP1, CNGA1, CNTN6, CNTNAP5, COL18A1, COL27A1, COL7A1, CREB3, CRMP1,
CRYBG3, CSF1, CSMD3, CSPG4, CUX1, CWC22, CYB561D1, CYB5R1, CYB5R2, CYBRD1, CYP2B6, CYP7B1, DCAF6, DDRGK1, DDX41, DDX55, DGKQ, DHODH, DMD, DMXL1, DNAH11, DNAH14, DNAH2, DNAH7, DNMBP,
DOCK3, DOCK8, DOK5, DPEP1, DSN1, DST, DUOXA1, DYRK3, DYSF, E2F4, E2F8, ECHDC1, ELAVL3, EMILIN1, EPB41L2, ERCC2, ESYT3, EXPH5, FAHD2A, FAM133A, FAM163B, FARP1, FAT4, FBXO30, FCGR2A,
FGA, FHIP2B, FHOD1, FLNC, FLRT3, FMN2, FOSL2, FRY, FRYL, FZD1, FZD9, GALNT17, GAPDHS, GDNF, GGT1, GGTLC1, GIGYF2, GJC1, GKN2, GNPAT, GPR180, GTF3C2, GUF1, HAL, HEATR1,
HLA-B, HLA-C, HMCN1, IGF1R, IGFN1, IGSF22, IGSF3, IGSF9B, IL16, IL17B, IL18BP, IL1R2, INPPL1, IQGAP3, IRAK3, ITIH1, ITIH3, ITIH4, ITPRID2, JAG1, JCAD, KCNG1, KCNT1, KDR, KIAA1614,
KIAA1671, KIF18A, KIF21B, KIR3DL3, KLF10, KLHL20, KMT2C, KRT38, KRTAP5-5, KRTAP6-1, LAMA1, LAMA3, LAMC1, LARGE2, LBP, LCN8, LCT, LDHD, LHCGR, LILRA1, LPP, LRFN3, LRP2, LRP5, LRRC37A3,
LRRC45, LRRC71, LTA, LYST, MAD1L1, MAGEB6, MAGEC3, MAGEF1, MAML1, MAP3K13, MAPK6, MAPKAPK2, MARS2, MBNL1, MC5R, MED30, MEPCE, MIOX, MKI67, MOSPD3, MPI, MPP2, MRM2, MROH2A, MS4A18,
MTFR2, MUC12, MUC17, MUC3A, MUC3B, MUC4, MUC5AC, MUC5B, MUC6, MUSK, MYADM, MYCBP2, MYH1, MYLK, MYO15A, MYO16, MYT1L, NALCN, NALF1, NBPF10, NCAPH, NCBP1, NEB, NECTIN3, NEDD4L,
NFASC, NHERF1, NLRP5, NME5, NOC3L, NOD2, NOP16, NPAS2, NPAS4, NPHP4, NR5A1, NSD1, NSUN5, NUP210L, NUP85, OR10H1, OR13J1, OR2AG1, OR2D3, OR4C16, OR4K2, OR51H1, OR52R1, OR7A2P, OSGIN1,
OTOG, OVCH1, OVGP1, PACSIN3, PADI4, PAF1, PAIP2, PANK2, PARP12, PARS2, PASK, PCBP4, PCDH17, PCDHA12, PCDHB12, PCDHB18P, PCDHB2, PCDHB3, PCDHB6, PCDHB7, PCDHGA9, PCDHGB2, PCDHGB4, PCDHGB6, PCLO,
PCYT1A, PDCD1LG2, PDE2A, PDGFRA, PDPR, PELI3, PFN1, PHRF1, PIGR, PIGV, PIH1D1, PKHD1L1, PLEKHA6, PLOD3, PLXNA2, PLXNA3, PMFBP1, PMPCA, POLR3G, POM121L4P, PPM1B, PPP1R10, PPP1R12C, PPP2R2C, PPP2R5D,
PRG4, PRKDC, PROCR, PRPH2, PRR13, PRRC2A, PRUNE2, PSD, PSD2, PSG8, PSME4, PTBP2, PTGFRN, PTPN23, PTPRN2, QTMAN, RAD51AP1, RAF1, RALGAPA2, RANBP2, RASL11B, RASSF7, RB1, RBM19, RBM26,
RFX8, RGS22, RIMKLB, RMDN2, RNF168, RNF216, RRP12, RRP8, RSL24D1, RTTN, RUSC2, RYR3, SACK1C, SBNO1, SCN2A, SEMA3G, SEMA4D, SEPTIN4, SERPINE2, SERTAD3, SEZ6L2, SGK2, SGMS1, SGO2, SGSM1,
SH3RF2, SH3RF3, SIRPB1, SIRPD, SKA3, SLC22A10, SLC22A23, SLC24A4, SLC25A44, SLC2A14, SLC2A7, SLC38A8, SLC44A5, SLC5A8, SLC6A18, SLC9A3, SLCO4A1, SNX19, SPAG17, SPATA18, SPEN, SPIDR, SPSB4, SRGAP3, SRSF12,
STAB2, STAG3, STK11IP, SULF1, SUMF2, SURF2, SV2A, SVEP1, SYDE2, SYNCRIP, SYNE1, SYTL2, SYVN1, TAFA4, TAFA5, TBC1D10C, TC2N, TCAF2, TCERG1L, TCN2, TCOF1, TEAD2, TENM4, TFEC, TFR2,
TG, TGM5, TKT, TLR10, TLR5, TM9SF2, TMBIM1, TMEM128, TMEM132C, TMEM59, TNNI3K, TNPO1, TOP1, TP53, TPH1, TRAK1, TRAM1L1, TRIM28, TRIM36, TRIM44, TRIM54, TRIM74, TRIP6, TRO, TRRAP,
TSHZ3, TSKS, TSPAN11, TTC3, TTC6, TTN, TUBB8, TYK2, TYW1, UBA7, UBC, UBE3C, UBR3, UNC5B, UNC5C, UQCR10, URB1, USP25, USP32, VCF2, VPS13B, VPS13D, VPS4B, VWA8, WASHC4,
WFS1, WWC2, XPNPEP2, YEATS2, ZDHHC14, ZDHHC4, ZFC3H1, ZFHX4, ZHX1, ZNF165, ZNF208, ZNF358, ZNF407, ZNF431, ZNF483, ZNF513, ZNF516, ZNF546, ZNF554, ZNF574, ZNF585A, ZNF600, ZNF660, ZNF710, ZNF717,
ZNF780A, ZNF91, ZRANB3, ZYG11A

Gene set: COLO-824
